# abnormal mitotic spindle assembly checkpoint

Organism: Schizosaccharomyces pombe
Source: PomBase single-locus phenotype annotations

A cell cycle checkpoint phenotype in which the spindle assembly checkpoint of a mitotic cell cycle is abnormal. The mitotic spindle assembly checkpoint normally delays the metaphase/anaphase transition of a mitotic nuclear division until the spindle is correctly assembled and chromosomes are attached to the spindle. In a mutant, the checkpoint may fail to arrest or delay cell cycle progression under appropriate conditions, or the incidence or duration of arrest or delay may differ from wild type under any specified set of conditions.

Genes whose perturbation gives this phenotype (5):
- csi1 (protein Csi1): csi1delta (deletion, microscopy) PMID:23166349
- dma1 (mitotic spindle checkpoint ubiquitin ligase Dma1): dma1delta (deletion, microscopy) PMID:21131906; dma1-R64A (amino_acid_mutation, Not assayed or wild type, microscopy) PMID:21131906; dma1-L241A,V245A (amino_acid_mutation, Not assayed or wild type, cell growth assay) PMID:22669973; 2 more
- mad3 (mitotic spindle checkpoint protein Mad3): mad3delta (deletion, microscopy) PMID:22521786
- sid4 (SIN component scaffold protein Sid4): sid4N-ppc89C (fusion_or_chimera, Not assayed or wild type, microscopy) PMID:21131906
- spc7 (outer kinetochore KNL network protein, KNL-1 family member, blinkin, Spc7): spc7-9MA (amino_acid_mutation, Not assayed or wild type, microscopy) PMID:22521786; spc7-9TE (amino_acid_mutation, Not assayed or wild type, microscopy) PMID:22521786; spc7-9TA (amino_acid_mutation, Not assayed or wild type, microscopy) PMID:22521786

Further genes annotated to more specific terms (47):
alm1, alp14, alp4, alp5, alp7, apc15, asp1, atf1, bub1, bub3, cnp3, ctf1, cut7, dam1, dhc1, dis2, dis3, dlc1, dnt1, eso1, fta2, klp5, klp6, mad1, mad2,
mde4, mhf2, mis19, mis4, mis6, mph1, msd1, mto1, nda3, ndc80, nsk1, nuf2, par1, par2, peg1, pfs2, rad21, sgo2, sim4, slp1, swi6, wee1

Identifier: FYPO:0000168
Synonyms: abnormal mitotic cell cycle spindle assembly checkpoint
Parent terms: is a abnormal regulation of mitotic metaphase/anaphase transition; is a abnormal mitotic cell cycle checkpoint
Child terms with annotated genes: increased activation of mitotic spindle assembly checkpoint (30); abolished mitotic spindle assembly checkpoint (19); abolished deactivation of mitotic spindle assembly checkpoint (3); decreased rate of deactivation of mitotic spindle assembly checkpoint (6); decreased response to mitotic spindle assembly checkpoint signaling (4); decreased duration of mitotic spindle assembly checkpoint (9)
